Curated Gene Ontology annotations of one organism
Evidence codes: ISS sequence or structural similarity

melanosome organization (biological process, GO:0032438)
- Apoe (Apolipoprotein E): involved in, ISS

extracellular exosome (cellular component, GO:0070062)
- Apoe: located in, ISS

extracellular region (cellular component, GO:0005576)
- Apoc1 (Apolipoprotein C-I): located in, ISS
- Apoe: located in, ISS
- Apoc2 (Apolipoprotein C-II): located in, ISS

extracellular vesicle (cellular component, GO:1903561)
- Apoe: located in, ISS

multivesicular body, internal vesicle (cellular component, GO:0097487)
- Apoe: located in, ISS

Organism: Grammomys surdaster
